Organism: Homo sapiens
Source: ChEA3 tissue library, muscle
Content: genes co-expressed with the factor in samples of this tissue

Co-expressed genes (300):
ZNF529, EPB41L4A, LRIG2, LRRC37BP1, CCDC180, ZNF814, CROCCP3, LRCH3, SUZ12P1, ZNF891, BMS1P1, GAN, RP3-449O17.1, USP49, SSBP2, RP11-1023L17.1, POLR1HASP, ZNF611, ZNF345, CHRM5, ZNF431, ZNF605, MAGI2, RBM12B, LRRC37B,
TTBK2, ZNF445, L3MBTL1, HYCC2, INSL6, MAPKAPK5, MACROD2, CC2D2B, ZNF785, ZNF587, ZBTB37, CSPG4P12, GTF2IP20, SCAI, BAZ2B, ZNF518A, AC002429.5, GPATCH2L, C2orf92, AGO3, YIPF4, ZNF660, ACSM3, GARNL3, DNM1P51,
ZNF793, BCLAF3, SMAD2, TAOK1, PPP2R2B, MDM4, RP11-381O7.3, RP11-9J18.1, TUNAR, ZNF8, ZNF549, SRARP, ZFP14, UBE2Q2P2, RP11-33B1.1, ARIH1, SCIMP, RP11-507M3.1, LCORL, TPCN2, CCDC200, ZNF765, RHEX, SHPRH, EPC1,
ZNF382, ZNF320, KIF27, TRIM52, GTF2IP12, BX004987.1, SCG3, LCOR, RP11-252A24.2, NAIP, SUGT1, FPGT-TNNI3K, HMBOX1, SNX18P3, F2RL3, ZNF44, RP11-515E23.1, HLA-L, GOLGA2P5, LASP1NB, RP11-453N18.1, RIC3, AKAP5, RP11-226E21.4, MBD5,
TPTEP1, OCLN, RP11-646I6.3, DLEU1, RASGRP1, LILRB4, NBEA, TET2, RP11-124L9.2, RP11-726G1.1, LILRA2, TTC34, CFAP70, LIMD1, CATSPER2, CHST12, TMEM161B, RP11-815J4.6, ATAD2B, ZNF383, AGO2, DGKH, MED28, FBXO25, AC004076.7,
ACOT11, DGCR5, ANKRD20A5P, TIGD1, TAF1, ZNF571, SZT2, ZNF546, ZC3H12B, BEAN1, PLEKHA1, SETMAR, PARGP1, CDKL5, TPRXL, ZNF773, ERVW-1, CTD-2026D20.3, SLC44A3-AS1, KCNJ13, NPAP1, SIGLEC10, ZNF493, BP-2189O9.2, DIS3L2,
ZNF264, CNKSR3, SFXN2, PBX1, CECR7, AC000367.1, SLC35F4, RP11-386I23.1, DPY19L2P2, IQANK1, C3orf62, FZD3, ANKLE1, EPB41L5, ZNF506, ZNF875, LINS1, ADAM32, RP11-504P24.3, RP11-111M22.2, TRMT44, LONP2, ZNF19, FRRS1L, REPS2,
AP3B2, KLF8, ZNF280D, FER1L5, PTBP2, ABRAXAS1, CCDC150P1, FGF13, ZNF780A, CATSPERG, XPNPEP3, NCBP3, TPTE2P2, ZNF776, FMO5, CYP4F11, TRMT9B, FAM47E, ZBTB25, FBXL20, ACSBG1, CTD-2554C21.2, SSTR2, STRBP, CCT6A3P,
AP000347.2, ZMAT1, CHFR, BPTF, TMC2, SLC24A4, INO80D, ZNF70, HAPSTR1, ZNF552, IKZF3, IGSF5, TPH2, SLC71A3P, NOPCHAP1, CFAP92, GPLD1, PLEKHM3, ZNF347, GLB1L3, GTF2IP7, PXYLP1, ARHGAP28, MROH7, HECTD4,
SIGLEC11, ERVFRD-1, PHACTR3, VPS13B, ST8SIA1, FBXO24, USP3, ZNF562, ATXN3, RPS6KA5, DISC1, AC024560.3, ZNF780B, POU5F2, ZNF483, RP11-551L14.4, CATSPERB, KATNAL2, PDE6A, BACH2, ZNF26, ZDHHC21, FLVCR1, DDHD1, ARAP2,
AC156455.2, AC010980.2, RP11-15B24.5, RNFT2, MPV17L, POU2F1, RPAP2, FAM227A, ZNF141, HERC2P9, ACSF3, SCAND2P, UBE2Q2P1, CA5B, LRRC57, HEATR4, ARID2, MLANA, ZNF417, VPS53, GOLGA8R, LINC00680, KIAA1958, PRDM5, AKR1B15,
HINFP, SMIM31, ADAM20P1, ASRGL1, RBM5, LCLAT1, RP11-484L7.2, FAM153CP, ARHGEF9, TMEM236, KCNMB1, SRGAP3, HSD17B2, TMEM106B, PROM2, HELB, ZNF440, CCSER1, NUDT16L2P, ZNF250, SMIM8, WDR89, SPN, THSD7A, CHD7

Transcription factor: ZNF154 (zinc finger protein 154)
